Organism: Bos taurus
Source: Gene Ontology annotations
Aspect: biological process
Evidence codes: IEA electronic annotation

Genes annotated directly (1):
- MACROH2A1 (macroH2A.1 histone): involved in, IEA

GO term: positive regulation of endodermal cell differentiation
Any process that activates or increases the frequency, rate or extent of endodermal cell differentiation.
Identifier: GO:1903226
Synonyms: positive regulation of endoderm cell differentiation; up regulation of endoderm cell differentiation; up regulation of endodermal cell differentiation; up-regulation of endoderm cell differentiation; up-regulation of endodermal cell differentiation; upregulation of endoderm cell differentiation
Parent terms: is a positive regulation of cell differentiation; is a regulation of endodermal cell differentiation
Regulates: positively regulates endodermal cell differentiation
